PMC1559555 F1
Homo sapiens, Enrichr library PFOCR Pathways 2023

Study: PMC1559555
Set type: genes read from a pathway figure of a published paper
Resource: https://pfocr.wikipathways.org/

Genes (11):
GCLC, GCLM, GPX1, GPX5, GSR, GSS, GSTM1, GSTM2, GSTM5, MET, NRF1
